GO term: SMN complex
Species: Sus scrofa
Database: Gene Ontology annotations
Description: A protein complex that contains the survival motor neuron (SMN) protein and at least eight additional integral components, including the Gemin2-8 and Unrip proteins; the complex is found in the cytoplasm and in nuclear Gems, and is involved in spliceosomal snRNP assembly in the cytoplasm and in pre-mRNA splicing in the nucleus.
Identifier: GO:0032797
Synonyms: SMN core complex; survival motor neuron complex
Parent terms: is a Sm-like protein family complex; part of SMN-Sm protein complex
Aspect: cellular component
Evidence codes: IBA biological aspect of ancestor; IEA electronic annotation

Genes annotated directly (5):
- FMR1 (Fragile X messenger ribonucleoprotein 1): colocalizes with, IEA
- GEMIN2 (gem nuclear organelle associated protein 2): part of, IEA
- GEMIN4 (gem nuclear organelle associated protein 4): part of, IEA; IBA
- GEMIN7 (gem nuclear organelle associated protein 7): part of, IEA
- GEMIN8 (gem nuclear organelle associated protein 8): part of, IEA; IBA

Genes annotated directly: part of, IBA; IEA (4):
- GEMIN5 (gem nuclear organelle associated protein 5)
- DDX20 (DEAD-box helicase 20)
- GEMIN6 (gem nuclear organelle associated protein 6)
- STRAP (serine/threonine kinase receptor associated protein)
